CWH43 (Homo sapiens): relations recorded in curated interaction databases

CWH43 interacts with CCR1 (BioGRID) [PMID 33961781]; H1-2 (IntAct/BioGRID) [PMID 30021884].